Disease: poor metabolism of thiopurines
Species: Rattus norvegicus
Database: Rat Genome Database disease ontology annotations
Description: An inherited metabolic disease that is characterized by significantly reduced activity of an enzyme that helps the body process drugs called thiopurines.
Identifier: DOID:0080172
Synonyms: 6 alpha mercaptopurine sensitivity; thiopurine methyltransferase deficiency; thiopurine S-methyltransferase deficiency; TPMTD; TPMT deficiency
Parent terms: is a autosomal recessive disease; is a drug allergy; is a purine-pyrimidine metabolic disorder; is a inherited metabolic disorder
Child terms with annotated genes: poor metabolism of thiopurines 2 (1); poor metabolism of thiopurines 1 (1)
Evidence codes: ISO sequence orthology; ISS sequence or structural similarity

Genes annotated directly (1):
- Tpmt (thiopurine S-methyltransferase): ISO from CTD; ISS from MouseDO

Further genes annotated to more specific terms (1):
- Nudt15 (nudix hydrolase 15)
